Organism: Canis lupus familiaris
Source: miRDB v6.0
Method: targets predicted by MirTarget, scored from 50 to 100; a score above 80 is most likely real

Predicted targets, score 80 to 90 (200):
RASSF2, FOXN3, SPRY1, SBSN, UNKL, CCPG1, ITGBL1, YOD1, AZIN1, POGLUT1, SH3PXD2A, FAM13C, NR2C1, SNX27, CDADC1, ANO6, NPEPPS, KLHL42, UMPS, HNRNPF, PDLIM5, MFAP3L, BEND6, CWC15, SPRY2,
GPR155, CDK15, RBM3, SLC25A31, TSPAN7, TCF12, EPHA6, SREK1, L2HGDH, LRP2BP, ARL6IP1, WDR33, ABHD18, CANX, LOX, TMOD3, USP36, SAMTOR, IL17RD, ACSL4, ZNF281, RBPMS, ERLEC1, NUAK2, LOC475399,
TECTB, UNC5C, ADAMTS5, CNNM4, KCTD8, ZNF613, CNOT6, EHF, ZIC5, PDK1, CRY2, PHACTR2, CCDC59, THUMPD1, PAK6, MGAT4A, COP1, CNTN1, MRTFB, TAPT1, ANXA4, NPY2R, STMN1, RPRD2, B3GNT5,
ELOVL6, LOC484865, LIN54, ING3, ARRB1, DCTN4, LIMS1, ZNF512, RB1CC1, DCAF10, HOOK1, RDH11, MAB21L1, ZBTB38, TFCP2, RERGL, SLC39A9, DKK2, STAG2, PRELID3B, SEPHS1, CYLD, PPP1R14C, CNTNAP2, TTC9,
EXOC6, LRRC8B, PROX1, DLA-DQA1, DCDC2, CXXC5, RBM27, ADAM17, SIX4, AKAP5, DMD, UTY, EXTL2, PTH2R, ROBO2, PITPNA, RNF6, FMR1, KRT222, LRRC2, DSG2, LOC607038, CHD9, IDH3A, AGR2,
SSR3, TRMT10B, PPFIA1, PCBP2, PDCD10, NUP54, TLK1, TMEM106B, SCG3, BMI1, ZNF655, C9H17orf75, OBI1, PPP3R1, SYNJ1, BAG2, ECT2, MOB3C, FAM241A, LMO4, BAZ1A, HMGN4, FAM135A, STK36, SRSF5,
HS3ST5, NEURL1, SLC23A2, BCL2L11, ABCA6, PDK4, SELENOT, HLF, LOC102151782, TMEM225, LYPLAL1, AFTPH, BRCC3, SFT2D1, HOXA5, C4H5orf22, HACE1, DIXDC1, IRAK2, CLK2, BDNF, RNGTT, FLYWCH2, DEPDC5, NR2E1,
CCDC102B, INPP4B, SLC10A6, HSBP1, LOC484191, ATP1B3, RRN3, SYCP1, UTP11, PER2, RICTOR, ERMN, FAM76B, ITPRIPL1, RAB29, PNPLA4, EGLN1, AUTS2, AOC3, CASP6, ZC3HC1, ZBTB8B, GSK3B, ZFP36L1, PLA2G12A

Predicted targets, score 90 to 100 (136):
ABCE1, ACO1, ADAMTSL1, ADGRG6, AKAP17A, ARHGAP12, ARHGAP15, ARID4A, ARID4B, ARRDC3, ASCL1, BCAR3, BLTP1, BTRC, C15H4orf46, CADM2, CALCR, CAMK2D, CD93, CDC42SE2, CEP70, CHD2, CHN2, CNOT4, COL5A2,
CPEB2, CPNE8, CTBP2, CXADR, DCBLD2, DDX42, DENND6A, DIPK2A, DNAJC24, EEA1, EGR1, ERCC6, GABPB1, GATA3, GCLC, GNL3, GPATCH11, GPM6A, GPR158, HNRNPK, HSPA9, HYCC2, IKZF2, IPO8, KBTBD6,
KCNA3, KCND3, KCNH8, KDM6A, KIAA0232, KLHL24, KLRG1, KNOP1, LAMP2, LOC484897, MAN1A1, MDH1, MED26, MESP1, METAP1, METTL2A, MFAP3, MITF, MORC3, MRAP2, MSL2, MTM1, NAV3, NDUFC2, NEK7,
NEXMIF, NFKBIA, NHSL1, NSFL1C, NUP58, PDGFRA, PHAF1, PHF6, PITPNB, PPHLN1, PPM1E, PPP4R4, PPP6C, PSD3, PTCH1, PTPN14, PUM2, RAD23B, RADX, RLIM, RMI1, RNF128, SACK1B, SATB2, SCAI,
SCARB2, SERTM1, SH3BGRL2, SLC22A5, SLC9C1, SNX2, SORD, SPTY2D1, STEAP2, STK26, STRIP2, TAF3, TBC1D32, TBPL1, TENT5A, TFAM, TOGARAM1, TTLL7, U2SURP, UBA6, USP21, VIP, VPS45, WASL, WEE1,
WIPI2, XRCC4, YPEL1, ZBTB43, ZBTB6, ZCCHC9, ZMYND8, ZSCAN18, ZSCAN25, ZYG11B, ZZZ3

Transcript models since retired from RefSeq, score 80 or more (583):
XM_014110115, XM_014114715, XM_005637462, XM_005639087, XM_014111349, XM_014112260, XM_014117333, XM_003435130, XM_005627451, XM_014120518, XM_005628587, XM_005640991, XM_014117164, XM_014118027, XM_014109683, XM_005622275, XM_014106976, XM_536680, XM_014120519, XM_005627037, XM_014108440, XM_005636712, XM_005633265, XM_014115826, XM_014112600,
XM_014108270, XM_014108765, XM_014122293, XM_005638434, XM_005639081, XM_547086, XM_014120005, XM_014118122, XM_005628562, XM_538557, XM_014108444, XM_014116012, XM_014107537, XM_014116678, XM_005639086, XM_014122763, XM_014117114, XM_014110119, XM_005638449, XM_005616067, XM_005617917, XM_014110473, XM_014106978, XM_014106974, XM_005632028,
XM_005633266, XM_005626654, XM_005638142, XM_014115831, XM_848173, XM_014113958, XM_005629030, XM_005624529, XM_014117784, XM_534554, XM_005637543, XM_005636716, XM_014115890, XM_005636709, XM_014115505, XM_005641007, XM_005617014, XM_005627035, XM_014115827, XM_005631118, XM_005618027, XM_856322, XM_014108269, XM_014118210, XM_014111346,
XM_005632029, XM_846292, XM_014117399, XM_014115841, XM_014109183, XM_005623475, XM_005622059, XM_005627499, XM_014108261, XM_014122766, XM_014111117, XM_005621177, XM_855759, XM_014112763, XM_014121523, XM_005630068, XM_005639083, XM_014121521, XM_014111856, XM_014117913, XM_014110653, XM_846698, XM_014106970, XM_003433916, XM_014111763,
XM_014112605, XM_014107026, XM_014111342, XM_005636968, XM_005634672, XM_005627842, XM_005631925, XM_014115352, XM_014115647, XM_005618875, XM_005637937, XM_005632016, XM_005629904, XM_005626651, XM_014111109, XM_014108256, XM_014108266, XM_014108912, XM_850350, XM_005631991, XM_005640027, XM_005630110, XM_014109679, XM_005641008, XM_014108583,
XM_005615988, XM_005630067, XM_014120726, XM_534592, XM_014110389, XM_014108257, XM_005624527, XM_005638430, XM_005637689, XM_850072, XM_014119298, XM_005620964, XM_014108761, XM_005638236, XM_014108262, XM_005634671, XM_005639085, XM_005639853, XM_014108790, XM_014108436, XM_014108891, XM_537296, XM_014115895, XM_005623386, XM_005619649,
XM_005635925, XM_014108913, XM_014109374, XM_005639202, XM_014108263, XM_014117678, XM_005621897, XM_014107538, XM_014110114, XM_005641169, XM_014114611, XM_014115714, XM_849133, XM_847581, XM_014111764, XM_003435472, XM_014109360, XM_014119351, XM_014119075, XM_014111745, XM_014112604, XM_005616707, XM_014121537, XM_005637107, XM_005633264,
XM_005619549, XM_005638156, XM_014109430, XM_014111344, XM_014106322, XM_014119612, XM_014112733, XM_014120502, XM_014110117, XM_003640029, XM_003639365, XM_014122619, XM_005641174, XM_014108447, XM_853513, XM_014106983, XM_005615462, XM_014106985, XM_014109734, XM_014106972, XM_014120020, XM_005628988, XM_846737, XM_014115825, XM_014108886,
XM_014108453, XM_014106969, XM_005639210, XM_537442, XM_005629260, XM_005620883, XM_005623733, XM_014112488, XM_014118228, XM_005637973, XM_014108442, XM_005632019, XM_005639088, XM_005637935, XM_014106973, XM_014119108, XM_014115829, XM_005641507, XM_014119427, XM_844298, XM_014110477, XM_005638103, XM_014115842, XM_005635784, XM_014106830,
XM_857191, XM_014111347, XM_005632017, XM_005627039, XM_005634527, XM_014117881, XM_005615259, XM_014108445, XM_014111623, XM_005623304, XM_014108600, XM_014106971, XM_014113165, XM_014108435, XM_014111090, XM_005632018, XM_005633263, XM_005634821, XM_014112603, XM_014108438, XM_014111519, XM_014106982, XM_014122764, XM_005638758, XM_847578,
XM_005621401, XM_014111089, XM_005639206, XM_014121522, XM_005638451, XM_005630648, XM_014119555, XM_003431983, XM_014119473, XM_014111610, XM_014112606, XM_003640285, XM_005641029, XM_014120725, XM_014119301, XM_546056, XM_014111762, XM_014108448, XM_536302, XM_005617565, XM_005635783, XM_005632310, XM_005635454, XM_850778, XM_005638450,
XM_544432, XM_014110116, XM_014106857, XM_005640314, XM_014107430, XM_014109733, XM_014111761, XM_014106366, XM_545071, XM_005616066, XM_014114535, XM_005636704, XM_005624530, XM_005625519, XM_014119284, XM_005634670, XM_538484, XM_005615987, XM_005641191, XM_014116680, XM_014110471, XM_005640615, XM_005637940, XM_014118614, XM_014111343,
XM_532322, XM_005637936, XM_014121284, XM_005627909, XM_005627724, XM_014118107, XM_014109946, XM_014112601, XM_014113957, XM_014117113, XM_538948, XM_005624526, XM_014108909, XM_005638143, XM_014114609, XM_014122212, XM_005633255, XM_005636825, XM_852262, XM_014115828, XM_005633257, XM_005618655, XM_005621403, XM_014110475, XM_005638144,
XM_005639207, XM_014120006, XM_005641006, XM_014117783, XM_014106977, XM_014116119, XM_005635453, XM_005636971, XM_005623178, XM_014114714, XM_005639082, XM_014107950, XM_536243, XM_014108446, XM_014120520, XM_003431802, XM_014108439, XM_014112765, XM_005638027, XM_005632736, XM_014108890, XM_848855, XM_014112754, XM_005621402, XM_014119563,
XM_005639759, XM_005620589, XM_014117527, XM_859725, XM_014116679, XM_005638403, XM_003432034, XM_005615505, XM_014108441, XM_014122762, XM_014120004, XM_005641030, XM_014110476, XM_844815, XM_005637483, XM_014110654, XM_014120501, XM_005627034, XM_014115892, XM_014115719, XM_851678, XM_003434132, XM_014121584, XM_005637938, XM_014108264,
XM_014117779, XM_005638432, XM_014110474, XM_014109680, XM_005641032, XM_014113124, XM_545115, XM_014108265, XM_014112817, XM_014107360, XM_005639084, XM_014115347, XM_014109736, XM_014107540, XM_014112755, XM_014115824, XM_014110156, XM_014117526, XM_005619490, XM_005618446, XM_003435341, XM_014114610, XM_014116677, XM_014118509, XM_005641005,
XM_005640662, XM_003435528, XM_849877, XM_014117068, XM_859741, XM_014113088, XM_005630426, XM_005621404, XM_005639852, XM_014115169, XM_014111041, XM_014121269, XM_014118596, XM_005627492, XM_005637005, XM_005633413, XM_843875, XM_014120239, XM_014108258, XM_014120722, XM_014113241, XM_541303, XM_544664, XM_014119297, XM_005638402,
XM_014120003, XM_014117335, XM_005622409, XM_005637505, XM_014121564, XM_014111326, XM_014120009, XM_014108259, XM_005629178, XM_014114803, XM_014118227, XM_014110113, XM_847252, XM_546818, XM_014109914, XM_014118837, XM_014108437, XM_003435479, XM_014111039, XM_014106975, XM_014114536, XM_005630424, XM_005619778, XM_014113126, XM_014116592,
XM_852470, XM_005634464, XM_014111107, XM_014117330, XM_014117780, XM_014111518, XM_014116010, XM_014112492, XM_005618865, XM_856117, XM_005633491, XM_003433553, XM_014106984, XM_014111091, XM_014115648, XM_005641171, XM_005618834, XM_014110006, XM_005628657, XM_005623737, XM_014106981, XM_014108267, XM_014117781, XM_005619425, XM_005641037,
XM_844427, XM_005641781, XM_014115830, XM_014122412, XM_014106831, XM_005639078, XM_005634227, XM_005615713, XM_014111744, XM_005639089, XM_005615506, XM_005624528, XM_014111609, XM_005636665, XM_014111087, XM_014110390, XM_014118028, XM_005641038, XM_014110007, XM_005619424, XM_014109432, XM_005628336, XM_005634526, XM_005642048, XM_014112608,
XM_014117786, XM_005636710, XM_014118106, XM_014106979, XM_014119073, XM_014109682, XM_005618657, XM_005638431, XM_014108260, XM_005637939, XM_005629419, XM_005635455, XM_536371, XM_014112602, XM_845743, XM_855641, XM_005641170, XM_014108268, XM_537186, XM_005638028, XM_014117782, XM_005621399, XM_005626285, XM_014111742, XM_014111327,
XM_859534, XM_844143, XM_014110162, XM_539157, XM_005626657, XM_005617015, XM_014119347, XM_005625518, XM_014120500, XM_014107539, XM_539089, XM_014112764, XM_005641004, XM_014108443, XM_014115889, XM_534510, XM_005640105, XM_014115649, XM_005618554, XM_005635927, XM_014119562, XM_014115888, XM_014115893, XM_014108786, XM_014114129,
XM_847779, XM_014106549, XM_014113128, XM_014113183, XM_005629436, XM_005629029, XM_014117455, XM_014114716, XM_014111595, XM_005623068, XM_005623072, XM_005638154, XM_014111857, XM_014109700, XM_014108794, XM_005630168, XM_539128, XM_005638767, XM_014106725, XM_005639080, XM_014109735, XM_005640659, XM_845749, XM_014120015, XM_014109681,
XM_014111743, XM_014112351, XM_005636974, XM_014106382, XM_014117575, XM_532347, XM_014106446, XM_014111520

microRNA: cfa-miR-350
